# negative regulation of bacterial-type flagellum-dependent cell motility

Organism: Pseudomonas aeruginosa PAO1
Source: Gene Ontology annotations
Aspect: biological process
Evidence codes: IBA biological aspect of ancestor; IMP mutant phenotype

Any process that stops, prevents or reduces the frequency, rate or extent of bacterial-type flagellum-dependent cell motility.

Genes annotated directly (2):
- algU (RNA polymerase sigma factor AlgU): involved in, IMP PMID:16291668
- amrZ (alginate and motility regulator Z): involved in, IMP PMID:16952938

Genes annotated directly: involved in, IBA (11):
- PA4843 (two-component response regulator)
- PA0290 (hypothetical protein)
- wspR (two-component response regulator)
- PA3177 (hypothetical protein)
- PA5487 (hypothetical protein)
- PA3343 (hypothetical protein)
- PA4332 (hypothetical protein)
- PA0169 (hypothetical protein)
- PA2870 (hypothetical protein)
- PA1851 (hypothetical protein)
- PA1107 (hypothetical protein)

Identifier: GO:1902201
Synonyms: down regulation of bacterial-type flagellar cell motility; down regulation of flagellin-based flagellar cell motility; down-regulation of bacterial-type flagellar cell motility; down-regulation of flagellin-based flagellar cell motility; downregulation of bacterial-type flagellar cell motility; downregulation of flagellin-based flagellar cell motility
Parent terms: is a regulation of bacterial-type flagellum-dependent cell motility; is a negative regulation of cell motility
Regulates: negatively regulates bacterial-type flagellum-dependent cell motility
